# Neurodegeneration with Ataxia and Late-Onset Optic Atrophy

Organism: Homo sapiens
Source: Rat Genome Database disease ontology annotations
Evidence codes: IAGP association of genotype and phenotype

Genes annotated directly (1):
- SDHA (succinate dehydrogenase complex flavoprotein subunit A): IAGP from OMIM; IAGP from ClinVar PMID:10976639; IAGP from ClinVar PMID:1492653; 9 more

Identifier: DOID:9007959
Synonyms: NDAXOA
Parent terms: is a neurodegenerative disease; is a optic atrophy; is a Ataxia
